Organism: Mus musculus
Source: Alliance of Genome Resources disease annotations
Evidence codes: IEA electronic annotation

Associated genes (4):
- Ccl12 (C-C motif chemokine ligand 12): marker via orthology, IEA based on CCL7 (Hsa)
- Ccl7 (C-C motif chemokine ligand 7): marker via orthology, IEA based on CCL7 (Hsa)
- Ccr2 (C-C motif chemokine receptor 2): marker via orthology, IEA based on CCR2 (Hsa)
- Ccr3 (C-C motif chemokine receptor 3): marker via orthology, IEA based on CCR3 (Hsa)

Disease: periapical granuloma
Chronic nonsuppurative inflammation of periapical tissue resulting from irritation following pulp disease or endodontic treatment.
Identifier: DOID:4617
Synonyms: apical granuloma; chronic nonsuppurative apical periodontitis; chronic nonsuppurative periapical periodontitis; Dental Granuloma; Dental Granulomas; Periapical Granulomas
Parent terms: is a periapical periodontitis
